Organism: Homo sapiens
Source: Enrichr library ARCHS4 TFs Coexp
Set type: genes whose expression correlates most with the named gene across public RNA-seq samples
Resource: http://amp.pharm.mssm.edu/archs4

Genes (299):
AC006026.1, AC006335.11, AC011530.4, AC019097.7, AC073072.7, AC074141.1, ACOT7, ADAM29, ADCYAP1, ADGRL3, AF111168.1, AFDN, AFF2, AGAP1, AGAP13P, AL590235.1, AMOT, ANKS1B, AP004290.1, APBA2, APC2, APP, ARHGAP21, ARK2C, ARMH2,
ATCAY, ATF4P4, ATP5F1AP2, ATP6V1G2-DDX39B, AUTS2, BANF2, BARHL2, BASP1, BCL7A, BCORL1, BNIP3P37, BRSK2, C14orf132, C9orf40, CACFD1, CACNA2D1, CACNG8, CALB2, CAMSAP1, CARMIL3, CCNI, CDK14, CDON, CELSR3, CEP170,
CH17-124M20.1, CH17-260O16.1, CHD4, CHL1, CNR1, CNTN2, COL1A2, CRMP1, CSNK1E, CTB-134H23.3, CTB-95D12.1, CTD-2014N11.1, CTD-2158P22.4, CTD-2528L19.3, CTNND2, CUX2, DACH1, DBN1, DCLK1, DCLK2, DENND2A, DISP2, DNAAF9, DOK6, DPYSL3,
DPYSL4, DPYSL5, DYNC1I2, DYNC1LI1, EBF1, EBF2, EBF3, EIF3A, EIF4A1P5, EIF4BP3, ELAVL3, ELMOD1, EN2, ENAM, ENOX1, EPCIP, EPHB2, ETV7, FBXO11, FOXK2, FOXP2, GAP43, GDF10, GDI2P2, GNB1,
GNG2, GNG3, GNRHR2P1, GOLGA2P10, GPC2, GRIA1, GRIN2D, H2BW2, HEY1, HHIPL1, HOXB5, HOXB9, HOXC6, HOXC9, HOXD13, HOXD9, IGFBP2, IGFBPL1, INA, IPO5P1, IRS4, IRX1, IRX2, KCNMB3P1, KHDRBS1,
KIAA1958, KIF1B, KLC1, KMO, LHX1, LMX1B, LSM14A, LSM14B, MAB21L2, MAGED4B, MAP2, MAP3K13, MAP4K4, MAP6, MARCHF11, MARCKSL1, MAZ, MIX23P1, MTA1, MTATP8P2, MYEF2, MYT1, NALF2, NCAM1, NCKAP5L,
NECAB2, NEGR1, NES, NHLH1, NHLH2, NKAIN1, NKAIN3, NMNAT2, NOVA1, NOVA2, NPAS3, NPFF, NPM1P32, NR2F1, NREP, NRN1, NSG2, ODAD4, ODCP, OPN3, PA2G4P3, PAGR1, PBX3, PCDHB12, PCDHB13,
PCDHGB6, PCGF2, PDE6D, PEG10, PHB1P5, PHF21B, PI4KAP1, PIGFP1, POU3F2, POU3F3, POU3F4, POU4F2, PRRC2B, PRX, PSD2, PTN, PTPRS, PXDNL, RAC3, RASA4CP, RBFOX2, RCOR2, RHBDL3, RNF103-CHMP3, RNF187,
ROBO1, RP11-1036F1.1, RP11-10D7.5, RP11-166N6.3, RP11-196G11.1, RP11-196I18.3, RP11-1G11.2, RP11-2J18.1, RP11-320L11.2, RP11-421N8.1, RP11-460I13.6, RP11-497H16.8, RP11-697E2.7, RP11-713C19.2, RP11-722G7.1, RP3-342P20.2, RP3-355L5.3, RP5-1118D24.2, RP6-24A23.6, RPAIN, RPL10P14, RPL18AP2, RPL21P1, RPL31P52, RPL34P34,
RPL7P54, RPS20P22, RPS6KL1, SAMD1, SBK1, SCHIP1, SDK1, SEPTIN3, SHC2, SHISA6, SIX2, SKOR1, SLC17A6, SLC19A1, SLC4A8, SLC6A3, SMAD1, SMARCE1P6, SNAI1, SNN, SOCS2, SORCS2, SRRM3, SSBP3, ST13P3,
ST8SIA2, STMN1, STMN2, STMN4, SUMO2P1, TAGLN3, TCAF1, TCEAL5, TCEAL7, TFAP2B, THAP12P8, TLCD3B, TLX3, TMEFF1, TMEM163, TMEM178B, TMEM35A, TMSB10, TNIK, TNPO2, TPSD1, TRIM60P14, TRIM67, TSHZ1, TTYH3,
TUBA1A, TUBA1C, TUBB2B, TUBB3, TVP23CP1, UBE2QL1, VANGL2, VDAC1P4, VEGFA, VPS35P1, VPS45, WFDC3, XKR7, ZBED4, ZBTB46, ZC3H13, ZFHX2, ZFTA, ZIC1, ZMIZ1, ZNF423, ZNF602P, ZNF608, ZNF629

Gene set: POU4F1 human tf ARCHS4 coexpression
